Abnormal B Cell Number MP:0002458
Mus musculus, Enrichr library MGI Mammalian Phenotype Level 4 2024

Set type: genes associated with a phenotype
Resource: http://www.informatics.jax.org/

Genes (27):
- Arhgef6 (Rac/Cdc42 guanine nucleotide exchange factor 6)
- B4galnt2 (beta-1,4-N-acetyl-galactosaminyl transferase 2)
- Cd79a (CD79A antigen (immunoglobulin-associated alpha))
- Dlk1 (delta like non-canonical Notch ligand 1)
- Esr1 (estrogen receptor 1 (alpha))
- Esr2 (estrogen receptor 2 (beta))
- Etv6 (ets variant 6)
- Hax1 (HCLS1 associated X-1)
- Igkc (immunoglobulin kappa constant)
- Ikzf1 (IKAROS family zinc finger 1)
- Il2rg (interleukin 2 receptor, gamma chain)
- Lat (linker for activation of T cells)
- Ms4a1 (membrane-spanning 4-domains, subfamily A, member 1)
- Mtss1 (MTSS I-BAR domain containing 1)
- Nedd9 (neural precursor cell expressed, developmentally down-regulated gene 9)
- Nfatc2 (nuclear factor of activated T cells, cytoplasmic, calcineurin dependent 2)
- Polm (polymerase (DNA directed), mu)
- Ptpn2 (protein tyrosine phosphatase, non-receptor type 2)
- Ptpn22 (protein tyrosine phosphatase, non-receptor type 22 (lymphoid))
- Ptprc (protein tyrosine phosphatase receptor type C)
- Rag2 (recombination activating gene 2)
- Sh3bp2 (SH3-domain binding protein 2)
- Siglec1 (sialic acid binding Ig-like lectin 1, sialoadhesin)
- Spi1 (Spi-1 proto-oncogene)
- Tcf3 (transcription factor 3)
- Vav1 (vav guanine nucleotide exchange factor 1)
- Zfp318 (zinc finger protein 318)
